Organism: Homo sapiens
Source: MSigDB 2026.2.Hs, GO biological process

Members (17):
ARHGEF2, CHMP5, ERBIN, INAVA, IRF5, JAG1, LDOC1, NAGK, NLRP1, NOD1, NOD2, NOTCH1, PTPN22, RIPK2, TNFAIP3, TRIM41, VIM

Gene set: GOBP_RESPONSE_TO_MURAMYL_DIPEPTIDE
response to muramyl dipeptide
Exact source: GO:0032495
